Organism: Caenorhabditis elegans
Source: GTRD 18.06
Method: at least one ChIP-seq meta-cluster of the factor in the promoter, -1000 to +100 bp from the transcription start site

Bound genes (413):
21ur-10291, 21ur-10433, 21ur-10547, 21ur-10890, 21ur-11187, 21ur-11780, 21ur-12090, 21ur-12119, 21ur-12120, 21ur-12294, 21ur-1261, 21ur-13202, 21ur-13232, 21ur-13979, 21ur-14027, 21ur-14317, 21ur-14492, 21ur-15210, 21ur-15445, 21ur-15640, 21ur-15670, 21ur-1581, 21ur-1645, 21ur-2361, 21ur-2888,
21ur-4138, 21ur-4225, 21ur-4553, 21ur-5279, 21ur-5629, 21ur-592, 21ur-6489, 21ur-7157, 21ur-7330, 21ur-8056, 21ur-8889, 21ur-9015, 21ur-944, 21ur-9682, adr-1, aha-1, akir-1, algn-5, anmt-2, apb-1, aps-2, aps-3, arf-6, atad-3, atg-9,
attf-3, atx-2, B0228.1, B0228.6, B0303.4, B0334.12, B0348.10, B0478.25, B0523.6, B0524.2, bath-40, bet-2, bir-1, blos-8, bre-1, C02B4.8, C02B4.t2, C04A11.t1, C04G6.12, C05D2.16, C05D2.17, C05E11.9, C06A1.9, C09E7.4, C10C6.8,
C10F3.16, C14F11.14, C16C2.7, C16C8.18, C18A11.13, C25A1.15, C25D7.17, C25D7.18, C25D7.9, C26C6.12, C27F2.9, C28G1.2, C28G1.8, C28G1.9, C28G1.t1, C29E6.11, C29E6.13, C31H2.10, C31H2.6, C33G3.12, C33G3.t2, C37A2.8, C37A2.t1, C40H5.13, C40H5.t1,
C41C4.11, C41C4.9, C42D8.14, C42D8.t1, C46C2.8, C51E3.12, C51F7.3, C51F7.4, cap-1, cap-2, cccp-1, cct-7, cdc-48.1, ceh-38, cel-1, chat-1, chd-7, chst-1, coq-3, cpi-2, cup-14, cyc-2.1, D1046.11, D1046.6, D1046.t1,
D2024.4, dad-1, daf-3, dcap-2, dhs-8, dnbp-1, dot-1.1, dpff-1, drr-2, dyb-1, E01A2.11, E01A2.9, E02D9.1, E04F6.6, eat-16, ecps-1, eel-1, efr-3, egl-3, ehs-1, eif-3.C, eme-1, eor-1, eor-2, erd-2.2,
ets-6, F07H5.5, F08B6.6, F15G9.8, F15G9.t1, F15G9.t2, F17H10.8, F17H10.t1, F19C6.11, F19C6.2, F22F1.6, F22F1.9, F22F1.t6, F28C1.14, F28H6.7, F28H6.9, F28H6.t1, F29C4.12, F29C4.t1, F30H5.4, F32E10.10, F33A8.11, F33C8.7, F33C8.9, F35A5.8,
F35A5.9, F35H8.10, F35H8.t1, F36H1.17, F38E11.14, F39G3.3, F41D9.t3, F42A10.12, F42A10.t1, F42A10.t2, F44E5.4, F44E5.5, F48E8.8, F48F7.6, F54C4.4, F55A11.10, F55A11.11, F55A11.13, F57B10.17, F57B7.9, fbxa-141, fbxb-58, fic-1, fkh-8, gclm-1,
gldi-8, gmps-1, gpap-1, gpc-2, gpi-1, grk-1, gst-27, gtf-2H3, H09I01.2, H09I01.4, H14E04.2, hach-1, ham-3, hpo-10, hrpf-1, idhb-1, idhg-1, ife-4, ify-1, itsn-1, jkk-1, K01G5.10, K02A6.3, K06A4.13, K06A4.t1,
K10H10.11, K10H10.14, K11H12.12, K11H12.13, K11H12.8, K12H4.5, kbp-4, klc-1, klp-11, let-70, lev-9, lgg-1, linc-153, linc-91, M02E1.1, M02F4.t1, M02F4.t2, M106.6, M117.11, M117.12, M7.15, madd-3, malt-1, mask-1, mdt-19,
mel-26, mig-17, mir-124, mir-51, mlcd-1, mog-3, mom-1, mrpl-15, mrpl-40, mrpl-45, mrpr-1, mrps-28, mtm-3, ncs-2, ndub-8, nfya-1, nhr-49, nmad-1, npp-14, nrde-2, nsf-1, nspc-17, num-1, ostf-4, paa-1,
par-2, par-5, pbrm-1, pcrg-1, perm-3, pir-2, ppm-2, pqn-70, R01B10.2, R04D3.t2, R04D3.t3, R04E5.9, rab-18, rbm-25, rde-10, rgef-1, rheb-1, ric-3, rnp-6, row-1, rpl-15, rpl-17, rpl-18A, rpl-22, rpl-23,
rpl-3, rpl-41.2, rpr-1, rsp-8, rsr-1, sbt-1, scc-2, scpr-1, sec-15, set-16, slc-17.1, spas-1, spcs-3, spe-48, spgt-1, spk-1, sre-23, sri-5, sup-5, swp-1, swsn-6, T02E1.9, T03F7.14, T03F7.8, T06C12.16,
T07H6.t2, T10B5.13, T10B5.4, T13C5.6, T15B12.t1, T19B4.8, T19B4.9, T21B4.18, T21B4.19, T21B4.t1, T23F11.10, T27A3.12, T27A3.9, T27D1.4, T28C6.7, T28D6.10, T28D6.13, T28D6.15, T28F4.1, tag-266, tag-267, tasp-1, tre-1, tub-2, twk-5,
uaf-2, ubc-9, ubq-1, unc-115, unc-16, unc-18, unc-32, unc-50, unc-69, vha-15, vps-45, W01C9.6, W01D2.3, W01D2.7, W01D2.9, W03C9.9, W03G11.t1, W04D2.4, W05H9.4, wrt-3, Y116A8C.9, Y119D3B.12, Y17G9B.5, Y39B6A.43, Y39B6A.83,
Y39E4B.6, Y39G10AR.11, Y43F4B.10, Y43F8C.22, Y48G1C.13, Y48G8AL.17, Y48G8AL.18, Y49E10.34, Y4C6B.3, Y4C6B.98, Y4C6B.t1, Y51H4A.939, Y53F4B.48, Y59A8B.37, Y71H2AM.6, Y73F8A.5, Y75B12B.11, Y75B12B.12, Y92H12BM.1, Y94H6A.t1, ZC455.14, ZC455.t1, ZC506.1, ZK1098.13, ZK1098.3,
ZK265.10, ZK470.2, ZK484.10, ZK484.9, ZK637.19, ZK643.2, ZK643.5, ZK643.9, ZK867.14, ZK994.7, ZK994.t2, ztf-3, zwl-1

Factor: ceh-48 (One cut domain family member)
